# T cell anergy

Organism: Mus musculus
Source: Gene Ontology annotations
Aspect: biological process
Evidence codes: IMP mutant phenotype

Any process contributing to anergy in T cells, a state of functional inactivation which is part of T cell tolerance induction.

Genes annotated directly (1):
- Cdr2 (cerebellar degeneration-related 2): acts upstream of or within, IMP PMID:29093272

Identifier: GO:0002870
Synonyms: T lymphocyte anergy; T-cell anergy; T-lymphocyte anergy
Parent terms: is a lymphocyte anergy; is a T cell tolerance induction
